# D030018L15Rik

Organism: Mus musculus
Source: miEAA, NPInter mature

microRNAs (3):
mmu-miR-183-5p, mmu-miR-296-5p, mmu-miR-682
